Relations of Homo sapiens KRT9 in MSigDB transcription factor motif sets, through Pathway Commons

KRT9 has its expression controlled by GFI1; MEIS1; POU1F1; RORA.